# absent optic stalk

Organism: Xenopus laevis
Source: Xenbase phenotype annotations

Absence of optic stalk.

Genes whose perturbation gives this phenotype (2):
- atp6v0c.L (ATPase, H+ transporting, lysosomal 16kDa, V0 subunit c L homeolog): mRNA injection PMID:21761475
- atp6v0c.S (ATPase, H+ transporting, lysosomal 16kDa, V0 subunit c S homeolog): mRNA injection PMID:21761475

Identifier: XPO:0103305
Synonyms: missing optic stalk
